Organism: Homo sapiens
Source: ChEA3 tissue library, muscle
Content: genes co-expressed with the factor in samples of this tissue

Co-expressed genes (300):
NCOA5, NRBP1, ACTR5, PPAN, POLR3D, SMYD5, RNF25, AUP1, NOP2, TMEM39B, TRMT1, ZNF212, KRI1, KATNB1, SAFB, WDR4, TOE1, BYSL, NOLC1, CCAR2, WDR5, PSME3, SSRP1, PES1, ZHX1-C8orf76,
PRPF4, PDCD11, ILF3, DUS3L, CHERP, DAZAP1, ZNF384, LENG1, SPRY2, RP11-15K19.2, TOR2A, NAT9, TNFRSF8, PRMT1, TCF3, PRPF38B, PMF1-BGLAP, PRCC, TRA2A, HNRNPDL, HS6ST2, XRCC1, NOC4L, FARSA, AC007192.4,
ANP32B, PPRC1, GAL3ST1, TBC1D13, GATAD2A, BRME1, NHEJ1, PNN, RP11-793H13.10, HLA-DOB, STK11IP, HROB, BRPF1, TTLL4, NAT10, AURKC, BRD3, PEG10, RSL1D1, PRRG2, SNAPC4, HOXD8, IMP4, CPSF7, ZNF473,
NT5C3AP1, CNOT3, TTC31, GAR1, ZNF653, DDX56, DHX37, DDX21, TSPAN12, UBTF, GRB2, GNB3, AC002985.3, RAB14, ARPC4-TTLL3, PIAS3, SEPTIN4, SRSF6, DDX42, CCNK, BDP1P, PSMB7, AC008074.1, STK32C, RP3-369A17.6,
CSNK2A2, GTPBP4, RP11-497J7.2, KIF24, CCDC47, GORASP2, DOLPP1, UBTD2, CCT6A, AC073109.2, ARHGAP39, UBE2M, RFXANK, ELL3, NLE1, CHAF1A, DDX23, SMPD4, EBNA1BP2, DCTN2, PLAGL1, DPH7, NUCLEOLIN, ESS2, ACIN1,
AATF, SAAL1, HNRNPH3, CNTROB, CCNE1, XPO5, ENTR1, KHDRBS1, SP3P, FGFRL1, INS-IGF2, U2AF2, NRK, CCDC124, SPRED2, RMDN3, PSMB2, CAPN6, RCC1, CLCN5, KRT40, PIWIL4, DDX31, HNRNPD, COPS6,
BCCIP, FTSJ3, STX18, THOP1, CENPO, CLASRP, PUS7, SRSF2, TRIP4, C22orf23, UBAP2L, SOX8, KCTD5, LDLRAD3, RP11-762I7.5, EIF1, OTOF, ZNF513, PTPN23, DCAF15, BCL2L12, FUS, CPSF4, ARHGAP36, TWNK,
OLA1, TCEAL7, MYC, CRACDL, NUP62, CLK2, POM121, RPL28, RHOA, CTNNBL1, HNRNPM, DNTTIP1, UBE2J2, DHX33, INTS9, NNAT, TOP1, HNRNPA3, GRWD1, RIOX2, CHST10, RBM17, FCN3, GGA3, MRTO4,
MAGEL2, DDX39A, LRRC23, ATXN2L, KCNE5, SLC6A13, CHODL, CCND3, C10orf88, ATP5MF-PTCD1, MYH3, STX4, PRR32, KRT39, ATAT1, TFPT, YBX3, LOC102724594, AGTR2, CCDC86, ZDHHC18, ZNF146, SMARCA4, ALKBH2, AAMP,
SQSTM1P1, UBE2Q1, CCDC61, CEP131, MKI67, IL20RA, METAP2, RPSAP63, ZBTB9, CRAMP1, FAM110A, PSMC4, TJAP1, SAP130, SF3B2, SRSF3, MAPK8IP1, ELMO2, ETV7, ITM2A, RAD21, SEC24C, SNX8, RALB, ARMC6,
EZH2, POLDIP3, PHF19, DCAF12L2, HCST, GPR156, MVK, SRRT, ZMYND19, AC240274.1, EDN3, GET3, MYH8, MSTO2P, CAPZB, HMGN2P17, RTKN, SMG7, SAE1, SPRY4, EMILIN3, ARMC7, RFX1, FANCE, GMEB2,
RRP9, EFS, VAV2, EDC3, NOL6, FUBP3, NGFR, PRKRIP1, PPP1R8, TCP1, KRTAP3-2, POLR1B, RASGEF1C, IGSF1, PRPF19, EIF2AK1, ZNF34, TUT1, ZNF317, INO80B, KPNB1, SAP30BP, ZAP70, ZNF239, NOS2

Transcription factor: ZNF202 (zinc finger protein 202)
